Therapeutic Target Database, clinical trial target

Drugs by highest clinical status
Phase 2: AMG-714; SAR445877; BNZ-1
Phase 1: PF-07209960; N-803

Function: Stimulation by IL15 requires interaction of IL15 with components of the IL2 receptor, including IL2RB and probably IL2RG but not IL2RA. In neutrophils, stimulates phagocytosis probably by signaling through the IL15 receptor, composed of the subunits IL15RA, IL2RB and IL2RG, which results in kinase SYK activation. Cytokine that stimulates the proliferation of T-lymphocytes.
Class: Cytokine: interleukin
Synonyms: IL-15
Gene: IL15
Target: Interleukin-15 (IL15)
